GO term: meiotic strand invasion involved in reciprocal meiotic recombination
Species: Arabidopsis thaliana
Database: Gene Ontology annotations
Description: The cell cycle process in which double strand breaks are formed and repaired through a double Holliday junction intermediate resulting in meiotic recombination. Meiotic recombination is the cell cycle process in which double strand breaks are formed and repaired through a double Holliday junction intermediate.
Identifier: GO:0010774
Parent terms: is a meiotic strand invasion; part of reciprocal meiotic recombination
Aspect: biological process
Evidence codes: IBA biological aspect of ancestor

Genes annotated directly (1):
- AHP2: involved in, IBA
